Organism: Homo sapiens
Source: Harmonizome dataset Pathway Commons Protein-Protein Interactions
Set type: interacting protein
Association: protein-protein associations from low-throughput or high-throughput protein-protein interaction data
Measurement: association by data aggregation

Genes (44):
- ALK (ALK receptor tyrosine kinase)
- ARHGAP9 (Rho GTPase activating protein 9)
- CDK13 (cyclin dependent kinase 13)
- CENPF (centromere protein F)
- DGKZ (diacylglycerol kinase zeta)
- EIF4B (eukaryotic translation initiation factor 4B)
- EPHA1 (EPH receptor A1)
- EPHB3 (EPH receptor B3)
- FN3K (fructosamine 3 kinase)
- GAK (cyclin G associated kinase)
- IRF7 (interferon regulatory factor 7)
- IRS4 (insulin receptor substrate 4)
- ITK (IL2 inducible T cell kinase)
- ITPR3 (inositol 1,4,5-trisphosphate receptor type 3)
- JAK2 (Janus kinase 2)
- JAK3 (Janus kinase 3)
- KRT18 (keratin 18)
- KRT74 (keratin 74)
- LMNB1 (lamin B1)
- MAP2K4 (mitogen-activated protein kinase kinase 4)
- MAP2K7 (mitogen-activated protein kinase kinase 7)
- MAP3K1 (mitogen-activated protein kinase kinase kinase 1)
- MAP3K5 (mitogen-activated protein kinase kinase kinase 5)
- MAPK8IP3 (mitogen-activated protein kinase 8 interacting protein 3)
- MARK1 (microtubule affinity regulating kinase 1)
- MEP1B (meprin A subunit beta)
- MTIF2 (mitochondrial translational initiation factor 2)
- MYLK (myosin light chain kinase)
- NPM1 (nucleophosmin 1)
- PDLIM5 (PDZ and LIM domain 5)
- PDX1 (pancreatic and duodenal homeobox 1)
- PIK3R2 (phosphoinositide-3-kinase regulatory subunit 2)
- PLCB2 (phospholipase C beta 2)
- PLCG1 (phospholipase C gamma 1)
- PPP2R5E (protein phosphatase 2 regulatory subunit B'epsilon)
- PTPRK (protein tyrosine phosphatase receptor type K)
- RAB35 (RAB35, member RAS oncogene family)
- RAD17 (RAD17 checkpoint clamp loader component)
- SH3GL3 (SH3 domain containing GRB2 like 3, endophilin A3)
- SMC6 (structural maintenance of chromosomes 6)
- SOCS1 (suppressor of cytokine signaling 1)
- SOCS5 (suppressor of cytokine signaling 5)
- STAT3 (signal transducer and activator of transcription 3)
- UBASH3A (ubiquitin associated and SH3 domain containing A)

Set: INSL6
insulin-like 6. The protein encoded by this gene contains a classical signature of the insulin superfamily and is significantly similar to relaxin and relaxin-like factor. This gene is preferentially expressed in testis. Its expression in testis is restricted to interstitial cells surrounding seminiferous tubules, which suggests a role in sperm development and fertilization. [provided by RefSeq, Jul 2008] (NCBI Entrez Gene Database, 11172)
Link: http://www.ncbi.nlm.nih.gov/gene/11172
